# hexachlorophene

Organism: Homo sapiens
Source: DrugCentral

Targets (28):
- CYP1A2 (cytochrome P450 family 1 subfamily A member 2): pIC50 5.882; enzyme
- MAPK3 (mitogen-activated protein kinase 3): pIC50 5.605; kinase
- LCK (LCK proto-oncogene, Src family tyrosine kinase): pIC50 5.614; kinase
- TACR2 (tachykinin receptor 2): pKi 5.86; gpcr
- TBXAS1 (thromboxane A synthase 1): pIC50 5.51; enzyme
- HSPA8 (heat shock protein family A (Hsp70) member 8): pIC50 4.56; unclassified
- HSPA1A (heat shock protein family A (Hsp70) member 1A): pIC50 4.72; unclassified
- ERBB2 (erb-b2 receptor tyrosine kinase 2): pIC50 5.479; kinase
- VCP (valosin containing protein): pIC50 5.26; enzyme
- CYP2C19 (cytochrome P450 family 2 subfamily C member 19): pIC50 5.911; enzyme
- MIF (macrophage migration inhibitory factor): pKi 5.26; unclassified
- EGFR (epidermal growth factor receptor): pIC50 6.126; kinase
- ESR2 (estrogen receptor 2): pIC50 7.01; nuclear hormone receptor
- SLC6A4 (solute carrier family 6 member 4): pKi 5.636; transporter
- ESR1 (estrogen receptor 1): pIC50 5.67; nuclear hormone receptor
- FYN (FYN proto-oncogene, Src family tyrosine kinase): pIC50 5.459; kinase
- HTR2C (5-hydroxytryptamine receptor 2C): pKi 5.618; gpcr
- MAPK1 (mitogen-activated protein kinase 1): pIC50 6.708; kinase
- MAPK14 (mitogen-activated protein kinase 14): pIC50 7.057; kinase
- PTGS2 (prostaglandin-endoperoxide synthase 2): pIC50 6.191; enzyme
- ADRA2A (adrenoceptor alpha 2A): pKi 5.686; gpcr
- ACHE (acetylcholinesterase (Yt blood group)): pIC50 5.521; enzyme
- NAPEPLD (N-acyl phosphatidylethanolamine phospholipase D): inhibitor; pIC50 5.01; unclassified
- HTR2B (5-hydroxytryptamine receptor 2B): pKi 5.441; gpcr
- ADRA2C (adrenoceptor alpha 2C): pKi 5.994; gpcr
- HSPA5 (heat shock protein family A (Hsp70) member 5): pIC50 5.04; unclassified
- ADORA2A (adenosine A2a receptor): pKi 6.043; gpcr
- ADORA3 (adenosine A3 receptor): pKi 6.442; gpcr
